# caveolin-mediated endocytosis (GO:0072584)

Organism: Homo sapiens
Source: miEAA, GO Annotations indirect mature

microRNAs (237):
hsa-miR-1238-3p, hsa-miR-4768-3p, hsa-miR-5698, hsa-miR-519a-3p, hsa-miR-2110, hsa-miR-5581-5p, hsa-miR-7110-3p, hsa-miR-487a-3p, hsa-miR-4252, hsa-miR-143-5p, hsa-miR-18b-3p, hsa-miR-504-3p, hsa-miR-4796-3p, hsa-let-7b-5p, hsa-miR-4692, hsa-miR-6791-3p, hsa-miR-3140-3p, hsa-miR-499a-3p, hsa-miR-454-5p, hsa-miR-20b-5p, hsa-miR-544b, hsa-miR-320a-3p, hsa-miR-3616-5p, hsa-miR-196a-5p, hsa-miR-3614-3p,
hsa-miR-199a-3p, hsa-miR-6720-5p, hsa-miR-1268b, hsa-miR-451a, hsa-miR-4420, hsa-miR-130a-3p, hsa-miR-6773-3p, hsa-miR-6869-5p, hsa-miR-6849-5p, hsa-miR-194-5p, hsa-miR-193b-3p, hsa-miR-6883-3p, hsa-miR-329-3p, hsa-miR-4691-5p, hsa-miR-4708-5p, hsa-miR-28-5p, hsa-miR-3157-5p, hsa-miR-3927-3p, hsa-miR-129-5p, hsa-miR-4514, hsa-miR-4295, hsa-miR-4723-3p, hsa-miR-1261, hsa-miR-192-5p, hsa-miR-7-5p,
hsa-miR-450a-2-3p, hsa-miR-106a-5p, hsa-miR-7973, hsa-miR-15b-5p, hsa-miR-7111-3p, hsa-miR-1307-3p, hsa-miR-769-5p, hsa-miR-6769b-3p, hsa-miR-214-3p, hsa-miR-4667-3p, hsa-miR-107, hsa-miR-627-3p, hsa-miR-660-3p, hsa-miR-4433b-3p, hsa-miR-34a-5p, hsa-miR-548g-3p, hsa-miR-7113-3p, hsa-miR-8087, hsa-miR-584-3p, hsa-miR-378a-3p, hsa-miR-573, hsa-miR-320b, hsa-miR-6829-3p, hsa-miR-4722-5p, hsa-miR-3605-5p,
hsa-miR-6165, hsa-miR-4795-5p, hsa-miR-498-5p, hsa-miR-6857-5p, hsa-miR-4463, hsa-miR-6810-5p, hsa-miR-106b-5p, hsa-miR-181a-5p, hsa-miR-3681-5p, hsa-miR-5693, hsa-miR-338-5p, hsa-miR-20a-5p, hsa-miR-4287, hsa-miR-550a-3p, hsa-miR-1200, hsa-miR-6862-5p, hsa-miR-6817-3p, hsa-miR-6867-3p, hsa-miR-5003-5p, hsa-miR-6499-3p, hsa-miR-6763-5p, hsa-miR-154-3p, hsa-miR-3157-3p, hsa-miR-181b-2-3p, hsa-miR-6780b-5p,
hsa-miR-548ah-5p, hsa-miR-6085, hsa-miR-5000-5p, hsa-miR-208b-5p, hsa-miR-3927-5p, hsa-miR-4638-5p, hsa-miR-6777-3p, hsa-miR-3183, hsa-miR-132-3p, hsa-miR-584-5p, hsa-miR-6088, hsa-miR-4438, hsa-miR-5004-3p, hsa-miR-6853-5p, hsa-miR-4517, hsa-miR-1244, hsa-miR-6845-3p, hsa-miR-1255b-5p, hsa-miR-6789-3p, hsa-miR-454-3p, hsa-miR-1255a, hsa-miR-766-5p, hsa-miR-520g-3p, hsa-miR-766-3p, hsa-miR-92b-3p,
hsa-miR-6846-3p, hsa-miR-873-5p, hsa-miR-548av-3p, hsa-miR-6849-3p, hsa-miR-1286, hsa-miR-6831-5p, hsa-miR-4639-3p, hsa-miR-6749-3p, hsa-miR-4791, hsa-miR-130b-3p, hsa-miR-4277, hsa-miR-1470, hsa-miR-203a-3p, hsa-miR-6873-3p, hsa-miR-208a-5p, hsa-miR-7161-5p, hsa-miR-93-5p, hsa-miR-196b-5p, hsa-miR-6734-3p, hsa-miR-6124, hsa-miR-375-3p, hsa-miR-124-3p, hsa-miR-499b-3p, hsa-miR-155-5p, hsa-miR-4643,
hsa-miR-3652, hsa-miR-19b-3p, hsa-miR-6894-5p, hsa-miR-17-5p, hsa-miR-371b-3p, hsa-miR-4253, hsa-miR-4301, hsa-miR-6813-5p, hsa-miR-9-3p, hsa-miR-4469, hsa-miR-5590-3p, hsa-miR-34b-5p, hsa-miR-4433a-3p, hsa-miR-4741, hsa-miR-4430, hsa-miR-1911-3p, hsa-miR-4324, hsa-miR-3201, hsa-miR-513a-5p, hsa-miR-3135b, hsa-miR-4468, hsa-miR-4645-5p, hsa-miR-4673, hsa-miR-3973, hsa-miR-6786-3p,
hsa-miR-4770, hsa-miR-1268a, hsa-miR-3609, hsa-miR-143-3p, hsa-miR-4675, hsa-miR-6512-3p, hsa-miR-423-3p, hsa-miR-4691-3p, hsa-miR-4695-3p, hsa-miR-5190, hsa-miR-6808-3p, hsa-miR-4279, hsa-miR-185-3p, hsa-miR-6753-5p, hsa-miR-4297, hsa-miR-585-3p, hsa-miR-4261, hsa-miR-668-3p, hsa-miR-3666, hsa-miR-3150b-3p, hsa-miR-3691-5p, hsa-miR-6888-5p, hsa-miR-4685-3p, hsa-miR-4784, hsa-miR-6792-3p,
hsa-miR-34c-5p, hsa-miR-483-5p, hsa-miR-519c-3p, hsa-miR-556-5p, hsa-miR-19a-3p, hsa-miR-216b-5p, hsa-miR-4286, hsa-miR-142-5p, hsa-miR-199a-5p, hsa-miR-5193, hsa-miR-301a-3p, hsa-miR-6741-3p, hsa-miR-4703-3p, hsa-miR-122-5p, hsa-miR-6858-5p, hsa-miR-4761-3p, hsa-miR-197-3p, hsa-miR-3150a-3p, hsa-miR-548u, hsa-miR-519d-3p, hsa-miR-301b-3p, hsa-miR-4271, hsa-miR-3936, hsa-miR-30a-5p, hsa-miR-181b-3p,
hsa-miR-4689, hsa-miR-670-3p, hsa-miR-6859-3p, hsa-miR-26b-5p, hsa-miR-4725-3p, hsa-miR-494-3p, hsa-miR-103a-3p, hsa-miR-519b-3p, hsa-miR-520h, hsa-miR-335-5p, hsa-miR-449b-3p, hsa-miR-526b-3p
